# PMC6044101 F6

Organism: Homo sapiens
Source: Enrichr library PFOCR Pathways 2023
Set type: genes read from a pathway figure of a published paper
Resource: https://pfocr.wikipathways.org/

Genes (33):
ABCB9 ARL4A ARPP19 ASB1 BSDC1 BTRC CD276 CHST11 EGF FBLN7 HRK HTT KCTD7 KRTAP10-3 MYC NPTXR PCDHB@ POLE2 RRM2 SBNO2 SCG3 SLC16A10 SLC25A21 SLC6A20 SLC6A20A
ST3GAL2 TARS3 TMIE TPX2 YOD1 ZFP786 ZNF786 ZPR1

Study: PMC6044101
